22470567
Rattus norvegicus, miEAA, miRBase Pubmed precursor

microRNAs (9):
- rno-mir-1306
- rno-mir-1839
- rno-mir-1843a
- rno-mir-3068
- rno-mir-3473
- rno-mir-378b
- rno-mir-509
- rno-mir-6215
- rno-mir-6216
